PIN1 (peptidylprolyl cis/trans isomerase, NIMA-interacting 1)
Homo sapiens, ChEA3 tissue library, cervix

Content: genes co-expressed with the factor in samples of this tissue

Co-expressed genes (300):
MRPS12 MRPL41 NTHL1 MRPL12 CKB IDH3G SCAND1 STX10 TMEM160 RNASEK BBLN MPND CLPP MADCAM1 AKT1S1 NDUFS8 COPE NDUFA13 EMC6 MRPL4 ASPHD1 TIMM13 CHCHD10 TCEA2 DPM3
SAC3D1 AURKAIP1 UBE2M SNTA1 PRR7 BCL2L12 ST6GALNAC4 BCAT2 LRRC26 GADD45GIP1 FBXL15 EMD TMEM238 TSR3 CACTIN CTXN1 PAFAH1B3 GJD3 PDF NDUFB10 RPL36 YIF1A DDA1 GAMT ABCD1
RNF167 G6PD ROM1 RHBDD2 ELOF1 JOSD2 POLR2L EXOSC4 PLPPR2 DNPH1 CCDC124 DDX49 NICOL1 CPA5 CDKN2A NRM TMUB1 FOXO6 C19orf53 SLC2A4RG NMRAL1 TREX1 MPV17L2 NDUFAF3 ZNF668
LAGE3 SNRPA FKBP8 MLST8 MLF2 MRPL38 CCDC85B TAF6 LONP1 NR2F6 FAM174C SDF2L1 INO80E STRA13 PFDN6 ENDOG LMAN2 CCDC71 NDUFB7 WBP1 PIK3R2 EFNA2 NRGN PRCC MRPS34
NUDT1 EDF1 YIF1B ALKBH7 MIF NUDT8 PEX39 SLX9 MZT2B CLDND2 SLC25A11 POLR2E PFN1 TRAF7 C1orf35 MCAT MRPL34 TPGS1 ECH1 TMEM11 NHERF1 NOC4L SLC25A6 SNRNP25 SIGMAR1
CRIP1 FGFRL1 NME4 POLD2 DDX41 PIH1D1 CDC42EP1 PTBP1 RP11-80H5.5 SRRT SOX18 CTU1 NDUFV1 PHLDA2 DMAC1 LSM4 ATP6V0C CDC34 RANBP3 ORAI1 PTMS EXOSC5 LRRC73 TUFM ECSIT
CUTA SLC25A22 ZMYND19 GFY OGDH ZNF580 STRN4 TRIR NDUFA11 DCXR B4GALT2 VKORC1 PYCR1 PTOV1 U2AF2 FOXM1 XAB2 FLYWCH2 SNCG RPL8 GALK1 MRPL55 NKX2-1 RTN4R TLE5
DDX54 MRPL23 PTGES2 PEMT RP11-342M3.2 MYDGF FAM234A TRIP6 CLTB DEAF1 AMH MRM3 GIPC3 HYAL3 PLK1 GCAT NRTN PCGF2 PIERCE1 MPG PUF60 MRPL2 NPRL3 FKBP2 NKX2-8
FAM131C RPS15 SMIM1 TUSC2 NDUFS6 NDUFA3 ETV2 GRIN1 CALY RAD23A CTD-2134P3.2 PDXP BARX1 HSPBP1 NAA38 ARHGDIA STK32C CD320 ITPKA CCNO FBXL16 ROGDI SCYL1 ZNF787 C1QL4
ENTREP3 CYBA NOC2L SENP3 UBE2J2 NELFB PGP SDF4 HAUS7 CLIC3 WBP2 FITM1 CYC1 SHD RACK1 SNRNP70 ANO8 MYL11 METTL26 MRPL28 TEAD4 TWF2 MLLT1 DNAAF5 CPLX1
RTL8C SLC39A3 MNX1 ZNF628 BORCS6 RP11-736N17.11 TRABD TLX3 ERI3 RING1 DLX3 ECHS1 BRPF1 SAMD10 SOX12 DOHH ADAT3 CPTP RP5-862P8.3 LMO1 NT5DC2 KREMEN2 C19orf73 SSR4 CAMK2N2
SMARCA4 PEX14 RASIP1 TFPT RBM42 RPL18 NME1 DCAF15 AAAS CTU2 TRAPPC1 MRPS7 NME3 HCFC1R1 MRPL54 ADISSP MIR1199 HCN2 RRAS DMAC2 HPD REEP6 ZDHHC12 ARMC6 CDIP1
